GO term: lung development
Species: Macaca mulatta
Database: Gene Ontology annotations
Description: The process whose specific outcome is the progression of the lung over time, from its formation to the mature structure. In all air-breathing vertebrates the lungs are developed from the ventral wall of the oesophagus as a pouch which divides into two sacs. In amphibians and many reptiles the lungs retain very nearly this primitive sac-like character, but in the higher forms the connection with the esophagus becomes elongated into the windpipe and the inner walls of the sacs become more and more divided, until, in the mammals, the air spaces become minutely divided into tubes ending in small air cells, in the walls of which the blood circulates in a fine network of capillaries. In mammals the lungs are more or less divided into lobes, and each lung occupies a separate cavity in the thorax.
Identifier: GO:0030324
Parent terms: is a animal organ development; part of respiratory tube development; part of respiratory system development
Child terms with annotated genes: lung alveolus development (9); lung morphogenesis (6); lung vasculature development (6); lung epithelium development (6); lung growth (2); lung cell differentiation (2); lung-associated mesenchyme development (1); mesenchymal cell proliferation involved in lung development (1)
Aspect: biological process
Evidence codes: IBA biological aspect of ancestor; IEA electronic annotation; ISS sequence or structural similarity

Genes annotated directly (3):
- EPAS1 (endothelial PAS domain protein 1): involved in, IBA
- CHI3L1 (chitinase 3 like 1): involved in, IEA; ISS
- FGF7 (fibroblast growth factor 7): involved in, IBA

Genes annotated directly: involved in, IEA (18):
ABCA3 BAG6 BLOC1S6 BMPR2 CCDC39 DNAAF1 FBN1 FOXF1 ITGA3 LOXL3 NKX2-1 NPHP3 PROX1 RBP4 SLC23A1 STRA6 YWHAZ ZIC3

Further genes annotated to more specific terms (16):
BMP2, BMP4, CLDN18, CTSH, CTSZ, ERRFI1, FGF10, FOXJ1, GRHL2, NFIB, PKD1, PKDCC, SFTPD, SOX11, TBX2, WNT11
